Organism: Homo sapiens
Source: Probes & Drugs

Targets (10):
- TRY3: biochemical pActivity 6.39
- TBXA2R (thromboxane A2 receptor): biochemical pActivity 4.86
- PLAT (plasminogen activator, tissue type): biochemical pActivity 5.51
- F10 (coagulation factor X): biochemical pActivity 5.57
- F2 (coagulation factor II, thrombin): inhibitor; biochemical pActivity 9.52
- F9 (coagulation factor IX): biochemical pActivity 4.77
- F11 (coagulation factor XI): biochemical pActivity 5.34
- F7 (coagulation factor VII): biochemical pActivity 4.29
- PRSS1 (serine protease 1): biochemical pActivity 5.8
- KLKB1 (kallikrein B1): biochemical pActivity 4.72

Compound: AZ12971554
